Phenotype: anaerobic growth: decreased
Species: Candida albicans SC5314
Database: Candida Genome Database phenotype annotations
Description: Growth in the absence of oxygen.

Genes whose perturbation gives this phenotype (1):
- UPC2 (Upc2p): null, homozygous diploid, classical genetics PMID:15855491
